Gene set: SOX1 human tf ARCHS4 coexpression
Species: Homo sapiens
Database: Enrichr library ARCHS4 TFs Coexp
Set type: genes whose expression correlates most with the named gene across public RNA-seq samples
Resource: http://amp.pharm.mssm.edu/archs4

Genes (299):
ABAT, ABI2, AC007365.4, AC069154.4, ADAMTS7, AF277315.13, AFDN, AGAP12P, AGPAT4, APBA2, APC2, ARHGAP21, ARHGAP33, ARK2C, ARL10, ARL3, ARVCF, ATAT1, AUTS2, B4GALNT4, BASP1, BCHE, BEND5, BNIP3P1, BOC,
BTBD17, C14orf132, CACHD1, CACNG4, CACNG7, CADM4, CBFA2T2, CBX5, CCDC74A, CDH2, CDH20, CDH4, CDON, CELF3, CELF5, CELSR2, CELSR3, CENPV, CFDP1, CHD7, CNTFR, COL2A1, COL4A6, CRACD, CRB1,
CRB2, CRMP1, CSRP2, CTB-50L17.2, CTD-2218G20.1, CTNND2, CXXC4, CYTH2, DACH1, DCHS1, DCLK1, DCLK2, DDAH2, DDR1, DENND2A, DLK1, DMRTA1, DPF1, DPYSL3, DPYSL4, DPYSL5, DRAXIN, DTX3, DTX4, DYNC2I1,
EFNB1, EFNB2, EFS, ELAVL3, EMC6, EMX2, FABP7, FAM161A, FAM171A2, FAM181A, FAM181B, FEZ1, FGFBP3, FIGN, FNBP1L, FOXG1, FOXRED1, FRMD4A, FXYD6, FZD3, FZD8, GAREM2, GBX2, GDF11, GJD2,
GKAP1, GLI2, GLI3, GNG2, GPC2, GPR173, GRIA1, GSTA4, H2AZ2, H3P36, HES4, HES5, HMGCS1, HMGN1, HNRNPA1P40, HSD11B1L, HSDL1, ID4, IFT81, IGDCC3, IGF2BP2, IGFBP2, IGLON5, IL17RD, ILDR2,
IRX1, ITSN1, JAKMIP2, JPT1, KATNBL1, KIAA1549, KIF1B, KIF21A, KIRREL2, KLHDC8A, KLHDC8B, KLHL23, KLHL25, LLGL1, LRRC4B, LRRC55, LRRN1, LYRM4, MACROH2A2, MAGED1, MAGED4, MAGED4B, MAGEF1, MAGI1, MAP2,
MAP6, MAPK10, MARCKSL1, MATCAP1, MDK, METRN, MEX3A, MIR9-1HG, MN1, MORN4, MPPED2, MYEF2, MYH10, NCAN, NDN, NEDD4L, NEDD8, NES, NETO2, NIPSNAP1, NKAIN4, NLGN2, NLGN3, NOVA1, NPAS3,
NR2F1, NREP, NRXN3, NTRK2, P3H4, PATZ1, PCDH19, PCDHB2, PCDHGB6, PCGF2, PEG10, PFN2, PGAP1, PHF21B, PIK3R3, PJA1, PLEKHG4B, PNMA1, POU3F2, POU3F3, POU3F4, PPDPF, PRDM16, PRR36, PSIP1,
PTN, PTPRD, PTPRS, QKI, RACK1, RCN2, RCOR2, REC8, RFX3, RGMA, RGS12, RIC8B, RIMKLB, RND2, RNF175, ROBO1, RP11-120B7.1, RP11-296O14.1, RP11-325O24.5, RP11-383G10.3, RP3-399J4.2, RP3-403A15.5, RPL17, RPL17P20, RPL17P25,
RPL17P37, RPL36AP43, RPL37P6, RPL5P25, RPS15AP11, RPS15AP38, RPS15AP40, RPS20P24, RPS23P5, RPS24P6, RPS3AP42, RPSAP18, RPSAP61, RSF1, RSPO1, RUFY3, SALL2, SBK1, SDK1, SDK2, SEC61A2, SEMA5B, SEPTIN3, SETBP1, SHC3,
SIX3, SKA2, SLAIN1, SMARCD3, SMOC1, SOX11, SOX2, SOX21, SP8, SP9, SPRY1, SRGAP3, SRSF12, ST8SIA2, STOX2, SYT11, TCF4, TENM3, TMEFF1, TMEM178B, TMEM221, TMEM47, TMSB15A, TRIB2, TRIM2,
TRO, TSPAN11, TSPAN18, TTC3, TTYH1, TUBA1A, TUBB2A, TUBB2B, VANGL2, VGLL4, WNT7B, WSB1, WSCD1, ZC3H13, ZIC1, ZIC4, ZNF219, ZNF423, ZNF521, ZNF532, ZNF608, ZNF618, ZNF738, ZSCAN18
